Organism: Homo sapiens
Source: miEAA, miRTarBase mature

microRNAs (15):
- hsa-miR-155-5p
- hsa-miR-16-5p
- hsa-miR-186-5p
- hsa-miR-18a-3p
- hsa-miR-18a-5p
- hsa-miR-1913
- hsa-miR-296-3p
- hsa-miR-30a-5p
- hsa-miR-324-3p
- hsa-miR-3622a-3p
- hsa-miR-3622b-3p
- hsa-miR-452-3p
- hsa-miR-6790-3p
- hsa-miR-6821-3p
- hsa-miR-98-5p

microRNA set: SEC24B
